FAM3A (Homo sapiens): relations recorded in curated interaction databases

FAM3A interacts with ANP32B (BioGRID) [PMID 21516116]; APEX1 (BioGRID) [PMID 28986522]; APP (BioGRID) [PMID 21832049]; ATF2 (BIND) [PMID 15546613]; B3GNT2 (BioGRID) [PMID 26186194, 33961781]; CLEC7A (IntAct/BioGRID) [PMID 25416956]; CREB3 (IntAct/BioGRID) [PMID 21516116, 31515488]; CTCF (BIND) [PMID 15669143]; E2F1 (BIND) [PMID 11799066, 11799067]; E2F2 (BIND) [PMID 11799066]; E2F3 (BIND) [PMID 11799066]; E2F4 (BIND) [PMID 11799066, 11799067, 15525513, 15782160]; ESR2 (BioGRID) [PMID 29509190]; EYA2 (BioGRID) [PMID 27432908]; H3-3A (BIND) [PMID 15669143]; H3-3B (BIND) [PMID 15669143]; HS6ST2 (BioGRID) [PMID 33961781]; JUN (BIND) [PMID 15546613]; MAL2 (IntAct/BioGRID) [PMID 25416956]; MEOX2 (IntAct/BioGRID) [PMID 25416956]; MS4A12 (IntAct/BioGRID) [PMID 25416956]; NMU (BioGRID) [PMID 33961781]; PACRGL (IntAct/BioGRID) [PMID 21988832]; PLD4 (BioGRID) [PMID 35007762]; POLR2A (BIND) [PMID 15899964].
FAM3A interacts with RBL1 (BIND) [PMID 11799066]; RBL2 (BIND) [PMID 11799066, 15525513]; TAF1 (BIND) [PMID 15899964]; TGOLN2 (BioGRID) [PMID 35696571].